Organism: Homo sapiens
Source: Enrichr library Rummagene transcription factors
Set type: gene sets mined from supplementary tables of open-access papers
Resource: https://rummagene.com/

Genes (206):
ADAP2, RPN2, PTPRT, MFSD2A, MARF1, SYT9, CFI, CITED1, FBXL16, UNC80, CFAP141, ADCY8, SAMHD1, FLYWCH2, CAMK2A, RAP1GAP2, GPR162, FOXP4, SCPEP1, FKBP11, PRKCSH, SYN3, PRRT2, KLHL1, OPRL1,
SERPINB10, ZNF735, KCNAB1, AFMID, NPB, OGFRL1, CDYL2, SEPTIN3, LRP8, SLC3A2, B2M, C1QL4, KDELR2, ASRGL1, CRYAB, ZNF679, DLG4, SYT4, TMED3, LRRC4B, ANXA2P2, MAMLD1, LAMB3, PDIA4, MYO16,
ADCYAP1R1, TMEM35A, SLC38A2, PPP1R15B, SPP1, CREM, LINC02210-CRHR1, CYP4V2, ALDOC, ST6GALNAC5, LGALS1, COL1A1, ARHGEF28, MYRIP, MYT1L, SNX30, P4HB, SCG3, ECHDC3, MLEC, FUCA1, FOXB2, ARC, KLK7, IGSF6,
RASGRP3, CD63, THRA, UCK2, SAT1, SV2C, SLC14A1, AEN, SLC24A3, RANGAP1, TARS1, KRT78, FGL2, SSR3, PAMR1, GBA1, PRKCG, ZNF593, ACVR1B, SDF2L1, FXYD7, NME1, GABBR2, CHD5, OR1L8,
GLA, RAP1GAP, ANXA5, LAMC2, EFNA3, ZNF506, C1QA, CHAC1, ACAN, ELN, ERICH2, SEMA5A, UNC13A, OR2D2, RNF112, KCNQ2, PGM5, TUBA1A, VSIG4, SELENOS, DPP10, NRXN2, DUSP9, SCG2, ZNF486,
IGFBP5, LCP1, RABAC1, SLC4A8, HR, C1QC, FCGR3A, CTSS, CDH13, CUEDC1, PLXNA4, ABHD8, CCKAR, CRHR1, FCGR3B, VGF, ETV5, BTBD17, PTPRN, PCSK1, CTSA, PYGM, ANXA2, RYR2, ATP6V0B,
FHOD3, PPIB, FOS, HEYL, TNFRSF9, ASS1, HSPA1B, SLC20A1, EFCC1, NWD1, ADRA1B, PARP8, DGKG, RET, MDGA1, SLC7A11, GLCE, TLE5, SAMD14, CPNE5, RNF216, RTL9, NUCB2, GP2, ARHGAP36,
USP22, INSYN2A, SFRP4, BHLHE22, VWA5B1, PDZD4, DBP, ZNF722, SIK1, FXYD5, ERP29, TENT5A, LRTM2, VKORC1, ADAMTS2, LMO2, PDYN, COL3A1, TUBB, PCSK2, LARS2, ERN1, PAM, RAB6B, AGT,
CHRM2, CITED2, C1QB, ABTB3, ADRA1A, ATF4

Gene list: PMC9508118-42003 2022 3857 MOESM6 ESM.xlsx-j-Classification Of All Differentially Expressed Genes DEGs By WD In Camel SON SON
Study: PMC9508118
